Disease: glucocorticoid-induced osteoporosis
Species: Mus musculus
Database: Alliance of Genome Resources disease annotations
Description: An osteoporosis caused by chronic glucocorticoid use. Glucocorticoids impair the replication, differentiation and function of osteoblasts and induce the apoptosis of mature osteoblasts and osteocytes; the also favor osteoclastogenesis leading to an increase in bone resorption.
Identifier: DOID:0060343
Parent terms: is a osteoporosis
Evidence codes: IEA electronic annotation

Associated genes (1):
- Runx2 (runt related transcription factor 2): marker via orthology, IEA based on Runx2 (Rno)
